Organism: Homo sapiens
Source: miEAA, miRPathDB GO Biological process mature

microRNAs (4):
- hsa-miR-130a-3p
- hsa-miR-145-5p
- hsa-miR-148a-3p
- hsa-miR-21-5p

microRNA set: cell adhesion involved in heart morphogenesis
